Curated Gene Ontology annotations of one organism
Evidence codes: ISS sequence or structural similarity

extracellular region (cellular component, GO:0005576)
- Gp-9 (Pheromone-binding protein Gp-9): located in, ISS

social behavior (biological process, GO:0035176)
- Gp-9: involved in, ISS

Organism: Solenopsis tridens
